Sodium/bile acid cotransporter (SLC10A1)
Therapeutic Target Database, successful target

Gene: SLC10A1
Synonyms: Solute carrier family 10 member 1; Sodium/taurocholate cotransporting polypeptide; Na(+)/taurocholate transport protein; Na(+)/bile acid cotransporter; Cell growth-inhibiting gene 29 protein
Class: Bile acid:sodium symporter (BASS) (TC 2.A.28) family
Function: The hepatic sodium/bile acid uptake system exhibits broad substrate specificity and transports various non-bile acid organic compounds as well. It is strictly dependent on the extracellular presence of sodium.

Drugs by highest clinical status
Approved: Bulevirtide
Phase 2: LUM001 (inhibitor)
